Organism: Saccharomyces cerevisiae S288C
Source: Gene Ontology annotations
Aspect: biological process
Evidence codes: IBA biological aspect of ancestor; IEA electronic annotation; IGI genetic interaction; ISS sequence or structural similarity; NAS non-traceable author statement; RCA reviewed computational analysis

Genes annotated directly (7):
- CAB1 (pantothenate kinase): involved in, IGI with UniProtKB:P0A6I3 PMID:19266201; IEA; IBA; RCA
- CAB2 (phosphopantothenate--cysteine ligase CAB2): involved in, IGI with UniProtKB:P0ABQ0 PMID:19266201; NAS PMID:19266201; IBA; IEA; 1 more
- CAB3 (phosphopantothenoylcysteine decarboxylase complex subunit CAB3): involved in, IGI with UniProtKB:P0ABQ0 PMID:19266201; NAS PMID:19266201; IGI with UniProtKB:P0ABQ0 PMID:19915539; IGI with UniProtKB:Q96CD2 PMID:19915539; 4 more
- CAB4 (putative pantetheine-phosphate adenylyltransferase): involved in, IGI with UniProtKB:P0A6I6 PMID:19266201; NAS PMID:19266201; IBA; RCA; 1 more
- CAB5 (putative dephospho-CoA kinase): involved in, IGI with UniProtKB:P0A6I9 PMID:19266201; NAS PMID:19266201; IEA; IBA; 1 more
- SIS2 (phosphopantothenoylcysteine decarboxylase complex subunit SIS2): involved in, IGI with VHS3, UniProtKB:P0ABQ0 PMID:19915539; IGI with VHS3, UniProtKB:Q96CD2 PMID:19915539; IGI with VHS3, UniProtKB:Q9SWE5 PMID:19915539; NAS PMID:26514574; 2 more
- VHS3 (phosphopantothenoylcysteine decarboxylase complex subunit VHS3): involved in, IGI with SIS2, UniProtKB:P0ABQ0 PMID:19915539; IGI with SIS2, UniProtKB:Q96CD2 PMID:19915539; IGI with SIS2, UniProtKB:Q9SWE5 PMID:19915539; NAS PMID:26514574; 2 more

Genes annotated directly: involved in, RCA (5):
ALD2, ECM31, FMS1, PAN5, PAN6

Complexes and other annotated entities (2):
- Coenzyme A-synthesizing protein complex: involved in, NAS PMID:19266201
- Phosphopantothenoylcysteine decarboxylase complex: involved in, NAS PMID:26514574

GO term: coenzyme A biosynthetic process
The chemical reactions and pathways resulting in the formation of coenzyme A, 3'-phosphoadenosine-(5')diphospho(4')pantatheine, an acyl carrier in many acylation and acyl-transfer reactions in which the intermediate is a thiol ester.
Identifier: GO:0015937
Synonyms: CoA biosynthesis; coenzyme A anabolism; coenzyme A biosynthesis; coenzyme A formation; coenzyme A synthesis
Parent terms: is a coenzyme A metabolic process; is a sulfur compound biosynthetic process; is a purine-containing compound biosynthetic process; is a nucleoside phosphate biosynthetic process
